# REACTOME_MRNA_POLYADENYLATION

Organism: Mus musculus
Source: MSigDB 2026.2.Mm, Reactome pathways

mRNA Polyadenylation

Members (119):
Cdc40, Cherp, Clp1, Cpsf1, Cpsf2, Cpsf3, Cpsf4, Cpsf6, Cpsf7, Cstf1, Cstf2, Cstf2t, Cstf3, Ddx42, Ddx46, Ddx5, Dhx15, Dhx9, Dnajc8, Fip1l1, Fus, Gtf2f1, Gtf2f2, Hnrnpa1, Hnrnpa2b1,
Hnrnpa3, Hnrnpc, Hnrnpd, Hnrnpf, Hnrnph1, Hnrnph2, Hnrnpk, Hnrnpl, Hnrnpr, Hnrnpu, Htatsf1, Ncbp1, Ncbp2, Nudt21, Pabpn1, Papola, Papolg, Pcbp1, Pcbp2, Pcf11, Phf5a, Polr2a, Polr2b, Polr2c, Polr2d,
Polr2e, Polr2f, Polr2g, Polr2h, Polr2i, Polr2k, Polr2l, Ppp1ca, Ppp1cb, Ppp1r8, Prpf40a, Prr3, Ptbp1, Puf60, Rbbp6, Rbm10, Rbm17, Rbm25, Rbm39, Rbm5, Rbmx, Rps27a, Sf3a1, Sf3a2, Sf3a3,
Sf3b1, Sf3b2, Sf3b3, Sf3b4, Sf3b5, Smndc1, Snrnp70, Snrpa, Snrpa1, Snrpb, Snrpc, Snrpd1, Snrpd2, Snrpd3, Snrpe, Snrpf, Snrpg, Snrpn, Srrm2, Srrt, Srsf1, Srsf10, Srsf11, Srsf19, Srsf2,
Srsf3, Srsf5, Srsf7, Srsf9, Sugp1, Sympk, Tcerg1, Tra2b, Tut1, U2af1, U2af1l4, U2af2, U2surp, Uba52, Uba52rt, Ubb, Ubc, Wdr33, Ybx1

Exact source: R-MMU-9770562
